# H2A-H2B histone complex chaperone activity

Organism: Drosophila melanogaster
Source: Gene Ontology annotations
Aspect: molecular function
Evidence codes: IBA biological aspect of ancestor; ISS sequence or structural similarity

A histone chaperone that carries a H2A-H2B histone complex.

Genes annotated directly (1):
- dre4 (dre4): contributes to, IBA | enables, ISS

Identifier: GO:0000511
Synonyms: H2A-H2B histone carrier activity
Parent terms: is a histone chaperone activity
